Gene set: EHD1
Species: Homo sapiens
Database: Harmonizome dataset Pathway Commons Protein-Protein Interactions
Description: EH-domain containing 1. This gene belongs to a highly conserved gene family encoding EPS15 homology (EH) domain-containing proteins. The protein-binding EH domain was first noted in EPS15, a substrate for the epidermal growth factor receptor. The EH domain has been shown to be an important motif in proteins involved in protein-protein interactions and in intracellular sorting. The protein encoded by this gene is thought to play a role in the endocytosis of IGF1 receptors. Alternatively spliced transcript variants have been found for this gene. [provided by RefSeq, Sep 2013] (NCBI Entrez Gene Database, 10938)
Link: http://www.ncbi.nlm.nih.gov/gene/10938
Set type: interacting protein
Association: protein-protein associations from low-throughput or high-throughput protein-protein interaction data
Measurement: association by data aggregation

Genes (1565):
AASDHPPT, ABCF1, ABCF3, ABI1, ABR, ACACA, ACADVL, ACAP2, ACBD5, ACIN1, ACOT11, ACP1, ACSF2, ACSL3, ACSL4, ACSL5, ACSS2, ACTA2, ACTB, ACTG1, ACTL6A, ACTN1, ACTN4, ACTR1A, ACTR2,
ADAM10, ADAP1, ADD1, ADD3, ADNP, ADRM1, AFG2A, AFG2B, AGK, AGPS, AGR2, AHNAK, AIDA, AIMP1, AIP, AKAP8, AKT1, AKT1S1, ALDH1B1, ALYREF, ANAPC1, ANAPC2, ANAPC7, ANKFY1, ANKRD11,
ANLN, ANP32B, ANPEP, ANXA1, ANXA11, ANXA2, ANXA3, ANXA4, ANXA5, ANXA6, ANXA7, ANXA9, AP1B1, AP1G1, AP1M2, AP1S1, AP2A1, AP2A2, AP2B1, AP2M1, AP3B1, AP3D1, AP3M1, AP3S1, APBB1IP,
APEX1, API5, APPL2, AQR, ARAF, ARAP1, ARAP3, ARCN1, ARF1, ARF3, ARF4, ARF5, ARF6, ARFGEF1, ARFGEF2, ARFIP1, ARFRP1, ARGLU1, ARHGAP1, ARHGAP17, ARHGAP18, ARHGAP35, ARHGAP8, ARHGDIB, ARHGEF1,
ARHGEF10L, ARHGEF2, ARHGEF26, ARID1A, ARIH2, ARL1, ARL15, ARL2, ARL5A, ARL6IP1, ARL8A, ARL8B, ARRB1, ASAH1, ASPSCR1, ATE1, ATG3, ATG5, ATG7, ATM, ATP1A1, ATP1B3, ATP6V0C, ATP6V0D1, ATP6V1A,
ATP6V1B2, ATP6V1C1, ATP6V1C2, ATP6V1D, ATP6V1E1, ATP6V1G1, ATP6V1H, ATR, ATRX, AURKA, AURKB, AXIN1, B3GAT3, BABAM1, BABAM2, BAG6, BAIAP2, BAZ1A, BAZ1B, BCAP29, BCAP31, BCAS2, BCCIP, BCL7C, BCLAF1,
BET1, BID, BIN1, BLM, BLOC1S1, BLOC1S2, BLOC1S4, BLOC1S5, BLOC1S6, BNIP1, BPNT1, BRD2, BRD4, BRD7, BRD8, BRIX1, BTAF1, BUB1, BUB1B, BUB3, BZW1, BZW2, C11ORF48, C11orf58, CAB39,
CACYBP, CADPS2, CALM1, CALR, CAMK2G, CAND1, CANX, CAPG, CAPZA1, CAPZA2, CAPZB, CARD10, CASK, CASP10, CASP3, CBS, CCDC22, CCDC50, CCNB1, CCND1, CCNT1, CCT2, CCT3, CCT4, CCT5,
CCT6A, CCT7, CCT8, CD44, CD46, CD63, CD9, CDC16, CDC20, CDC23, CDC27, CDC42, CDC42BPB, CDC42BPG, CDC42SE2, CDC5L, CDC73, CDCP1, CDH1, CDIPT, CDK1, CDK11A, CDK12, CDK3, CDK4,
CDK5, CDK9, CDKN2AIP, CENPV, CES2, CFL1, CHD1L, CHD3, CHD4, CHD7, CHD8, CHEK1, CHERP, CHMP1A, CHMP1B, CHMP2A, CHMP4B, CHMP5, CHMP6, CHP1, CIB1, CISD2, CKAP5, CLASP1, CLASP2,
CLCN7, CLIC1, CLINT1, CLN5, CLP1, CLPB, CLTA, CLTC, CLTCL1, CNN2, CNOT1, CNOT10, CNOT12, CNOT3, CNOT9, CNPY3, COASY, COBLL1, COG1, COG3, COG4, COG5, COG6, COMMD3, COMMD5,
COPA, COPB1, COPB2, COPE, COPG1, COPG2, COPS2, COPS3, COPS4, COPS5, COPS6, COPS7A, COPS7B, COPS8, COPZ1, CPLX1, CPNE1, CPNE3, CPSF1, CPSF2, CPSF3, CPSF4, CPSF7, CPT1A, CSE1L,
CSK, CSNK1A1, CSNK1D, CSNK2A2, CST4, CSTA, CSTF3, CTNNA1, CTNNB1, CTNND1, CTPS2, CTSA, CTTN, CUL1, CUL2, CUL3, CUL4A, CUX1, CWC15, CYFIP1, CYTH1, CYTH2, CYTH3, DCTN1, DCTN2,
DCTN3, DDB1, DDX1, DDX17, DDX19A, DDX19B, DDX21, DDX23, DDX39A, DDX39B, DDX3X, DDX41, DDX42, DDX46, DDX47, DDX5, DDX6, DEPDC7, DGKK, DGKQ, DHX15, DHX8, DHX9, DIAPH1, DIAPH3,
DIDO1, DMAP1, DNAAF5, DNAJA1, DNAJC13, DNM1L, DNM2, DNMBP, DOCK1, DOCK2, DOCK5, DOCK6, DOCK8, DOP1B, DPF2, DRG1, DRG2, DSP, DST, DSTN, DTNBP1, DTYMK, DUSP23, DUSP3, DYNC1H1,
DYNC1I2, DYNC1LI1, DYNC1LI2, DYNLL1, DYNLRB1, EBNA1BP2, ECPAS, ECSIT, ECT2, EDC4, EEF1A1, EEFSEC, EFHD2, EFTUD2, EGFR, EHBP1, EHD3, EHD4, EHMT1, EIF2B1, EIF2B2, EIF2B3, EIF2B4, EIF2B5, EIF2D,
EIF2S1, EIF2S2, EIF2S3, EIF3B, EIF3E, EIF3G, EIF3H, EIF3I, EIF3L, EIF3M, EIF4A1, EIF4A2, EIF4A3, EIF4G2, EIF5B, ELAVL1, ELF2, ELMO1, ELMO3, ELP1, ENAH, ENO1, EPB41L1, EPB41L2, EPB41L3,
EPB41L5, EPCAM, EPHA2, EPHB2, EPN1, EPN3, EPPK1, EPS8, EPS8L2, EPS8L3, ERAL1, ERAP1, ERBB3, ERBIN, ERCC1, ERCC6L, ERGIC1, ERGIC2, ERGIC3, ERLIN1, ERLIN2, ESYT1, ETF1, ETHE1, ETV6,
EWSR1, EXOC1, EXOC2, EXOC3, EXOC4, EXOC5, EXOC6, EXOC7, EXOC8, EXOSC10, EXOSC6, EXPH5, EZR, FAF1, FANCD2, FANCI, FAR2, FASN, FCHO2, FCSK, FDFT1, FEN1, FERMT1, FGD3, FGD4,
FHOD1, FIG4, FIP1L1, FKBP9, FLII, FLNA, FLNB, FLNC, FLOT1, FNBP1L, FNTA, FNTB, FRMPD3, FUBP1, FUS, FYTTD1, G3BP1, G3BP2, G6PD, GAA, GADD45GIP1, GALC, GAPDH, GAPVD1, GATAD2A,
GATAD2B, GBA1, GBF1, GCN1, GDI1, GDI2, GEMIN4, GEMIN6, GET3, GIGYF2, GLMN, GLYR1, GM2A, GMPS, GNA11, GNA14, GNAI1, GNAI2, GNAI3, GNAQ, GNAS, GNB1, GNB3, GNE, GNPAT,
GOLGA7, GOLGB1, GOLIM4, GOLPH3, GOLPH3L, GOLT1B, GOPC, GOSR1, GOSR2, GPA33, GPN1, GPRC5A, GPS2, GRB2, GRIPAP1, GRTP1, GSDME, GSK3B, GSPT1, GTF2I, GTF3C1, GTF3C2, GTF3C3, GTF3C4, GTF3C5,
GTPBP1, GTPBP4, GULP1, HADHA, HADHB, HAUS1, HAUS3, HAUS7, HAX1, HBS1L, HCFC1, HDAC1, HDAC2, HDLBP, HELLS, HGS, HIC2, HIP1, HIP1R, HIRA, HLA-A, HLA-B, HLA-C, HLA-H, HLTF,
HMGB1, HNRNPA0, HNRNPA1, HNRNPA2B1, HNRNPA3, HNRNPAB, HNRNPC, HNRNPD, HNRNPF, HNRNPH1, HNRNPK, HNRNPM, HNRNPR, HNRNPU, HOOK1, HOOK2, HSD17B4, HSDL2, HSP90AA1, HSP90AB1, HSP90B1, HSPA12A, HSPA1B, HSPA5, HSPA6,
HSPA8, HSPB1, HSPD1, HTATSF1, HTT, HUWE1, IFRD1, IGF1R, IGF2BP2, IK, ILF2, ILF3, ILK, ILKAP, INTS1, INTS12, INTS13, INTS3, INTS6, INTS8, IPCEF1, IPO4, IPO5, IPO7, IPO9,
IQGAP1, IQGAP2, IQGAP3, IRF9, IST1, ITGA2, ITGA3, ITGA6, ITGAV, ITGB1, ITGB4, ITGB5, ITPK1, IWS1, JAK1, KANSL1, KDM1A, KHDRBS1, KIF11, KIF1A, KIF20B, KIF21A, KIF27, KIF2A, KIF2C,
KIF4A, KIF5B, KIFBP, KIFC1, KLC1, KLC2, KLC4, KMT2D, KNL1, KNTC1, KPNA1, KPNA2, KPNB1, KRAS, KTI12, KTN1, LAMP1, LAMP2, LAMTOR3, LANCL1, LAP3, LAS1L, LASP1, LBR, LDHA,
LDHB, LDLRAP1, LEMD3, LENG9, LGALS3, LGALS4, LGMN, LGR5, LIMD1, LIMS1, LIN7C, LLGL2, LMNA, LMO7, LPCAT2, LRBA, LRCH4, LRP10, LRPPRC, LRRC1, LRRC40, LRRC47, LRRC59, LRWD1, LSG1,
LTN1, LUC7L2, LYN, MACF1, MAD1L1, MAD2L1, MAGED2, MAGEE2, MAP1S, MAP2K2, MAP2K3, MAP2K4, MAP2K7, MAP7, MAPK1, MAPK13, MAPK14, MAPK3, MAPK7, MAPK8, MAPK8IP3, MAPKAPK2, MAPKAPK3, MAPRE1, MARCKSL1,
MARK2, MATR3, MBD3, MCAM, MCM2, MDN1, MED12, MED12L, MED16, MED4, MELK, METTL13, MICAL1, MIF, MINPP1, MLH1, MLKL, MOB1B, MOGS, MON2, MORF4L1, MORF4L2, MOSPD2, MPP2, MRE11,
MROH1, MSH2, MSH6, MSN, MTA2, MTA3, MTOR, MTREX, MUC13, MVB12A, MVP, MX1, MYBBP1A, MYH11, MYH14, MYH9, MYL12A, MYL12B, MYL6, MYL6B, MYO15B, MYO18A, MYO1A, MYO1B, MYO1C,
MYO1E, MYO1F, MYO6, MYO7B, MYOF, NAA15, NAAA, NACA, NACC1, NADSYN1, NAGLU, NAP1L1, NAPA, NAPG, NAT10, NBN, NCAPD2, NCAPG, NCAPH, NCKAP1, NCOR1, NCOR2, NCSTN, NDC80, NEDD1,
NEDD4, NEK6, NEK9, NELFB, NELFCD, NEU1, NF1, NF2, NFIC, NFKB2, NIBAN2, NIPBL, NIPSNAP1, NIPSNAP2, NKIRAS2, NOL3, NOLC1, NONO, NPM1, NR2C2, NR2F2, NR2F6, NRAS, NRBP1, NRF1,
NRG1, NSDHL, NSF, NSMCE3, NSUN5, NTPCR, NUBP1, NUCLEOLIN, NUDC, NUDT21, NUDT4, NUF2, NUP107, NUP153, NUP155, NUP37, NUP50, NUP93, OLA1, ORC2, ORC3, OSBP, OSBPL10, OSBPL11, OSBPL3,
OSBPL8, OXSR1, PABPC1, PABPN1, PACSIN2, PAICS, PAK1, PAK4, PARP1, PARP4, PARVA, PARVB, PAXIP1, PBRM1, PCBP1, PCBP2, PCF11, PCNA, PCNT, PCTP, PCYOX1, PDCD10, PDCD4, PDCD6, PDCD6IP,
PDE12, PDIA3, PDLIM7, PDS5A, PDS5B, PDXK, PDZD8, PELO, PELP1, PFKFB2, PFKL, PFKM, PFKP, PGAM1, PGAM5, PGGT1B, PHACTR4, PHB1, PHB2, PHGDH, PHLDA2, PHLDA3, PHLDB1, PICALM, PICK1,
PIGS, PIK3C2B, PIK3R1, PIK3R4, PIN1, PIP, PIP4K2C, PITPNA, PITPNB, PITPNM1, PKM, PKN2, PKP3, PLA2G4A, PLA2G4B, PLAA, PLCB3, PLCD3, PLEC, PLEK2, PLEKHA1, PLEKHA2, PLEKHA5, PLEKHA7, PLEKHF2,
PLEKHG3, PLEKHH1, PLIN3, PLK1, PLLP, PLRG1, PLS1, PMF1, PNN, POGZ, POLD1, POLE, POLR1C, POLR2A, POLR2E, POLR3D, POLR3E, POTEE, PPFIA1, PPIA, PPIB, PPL, PPM1A, PPM1B, PPM1D,
PPP1CA, PPP1CB, PPP1R7, PPP1R9B, PPP2CA, PPP2R1A, PPP2R1B, PPP2R2A, PPP4R3A, PPP5C, PPT1, PRAF2, PRCC, PRDX1, PRKAA1, PRKAB1, PRKAG1, PRKAR2A, PRKCA, PRKCD, PRKDC, PRP4K, PRPF19, PRPF3, PRPF40A,
PRPF6, PRPF8, PRPS2, PSAP, PSEN1, PSMC1, PSMC2, PSMC3, PSMC4, PSMC5, PSMC6, PSMD1, PSMD11, PSMD12, PSMD13, PSMD2, PSMD3, PSTPIP2, PTBP1, PTBP2, PTBP3, PTER, PTGES2, PTK2, PTK2B,
PTP4A1, PTPN1, PTPN6, PTPN9, PTTG1IP, PUF60, PUM1, PUM2, PURA, PWP1, PYGB, RAB10, RAB11A, RAB11B, RAB11FIP2, RAB12, RAB13, RAB14, RAB15, RAB17, RAB18, RAB19, RAB1A, RAB1B, RAB20,
RAB21, RAB23, RAB25, RAB2A, RAB33B, RAB35, RAB3GAP1, RAB3GAP2, RAB43, RAB5A, RAB5B, RAB5C, RAB6A, RAB7A, RAB8A, RAB9A, RABAC1, RABEP1, RABL2A, RABL3, RABL6, RAC1, RAC2, RACGAP1, RACK1,
RAD18, RAD21, RAD50, RAE1, RALA, RALB, RALY, RAN, RANBP1, RANBP17, RANBP2, RANGAP1, RAP1A, RAP1GDS1, RAP2B, RAPGEF4, RASL11A, RAVER1, RB1, RBBP4, RBBP5, RBBP7, RBM10, RBM14, RBM15,
RBM17, RBM39, RBM4, RBM45, RBM7, RBMX, RBSN, RBX1, RCC2, RCOR1, RDX, REPS1, RFC2, RFC3, RFC4, RFC5, RFX1, RFX5, RHEB, RHOA, RHOB, RHOF, RHOG, RHOT1, RHOT2,
RIC8A, RIF1, RIGI, RIMS1, RIN1, RING1, RINT1, RIOK1, RMND1, RNF130, RNF17, RNF2, RNF32-DT, ROCK1, ROCK2, RPL12, RPL13, RPL19, RPL22, RPL23A, RPL24, RPL3, RPL31, RPL36, RPL4,
RPL7A, RPL8, RPLP0, RPN1, RPN2, RPS13, RPS14, RPS18, RPS19, RPS25, RPS3, RPS6KA1, RPS6KA3, RPS6KA4, RPS6KA5, RPS6KB2, RRAS, RRAS2, RSF1, RSU1, RTCB, RTN3, RUFY1, RUVBL1, RUVBL2,
RXRB, SACM1L, SAR1A, SARNP, SART1, SART3, SCAF8, SCAMP1, SCAMP2, SCAMP3, SCAMP4, SCARB2, SCCPDH, SCFD1, SCFD2, SCP2, SCRIB, SCYL1, SCYL2, SDCBP, SDF4, SEC22B, SEC23A, SEC23B, SEC24C,
SEC31A, SEC31B, SEC61A1, SEC61B, SEC61G, SEH1L, SEL1L, SELENBP1, SENP3, SEPTIN10, SEPTIN11, SEPTIN14, SEPTIN2, SEPTIN7, SEPTIN8, SEPTIN9, SERBP1, SERPINB1, SERPINB6, SET, SETD3, SETX, SF3A1, SF3A2, SF3A3,
SF3B1, SF3B2, SF3B3, SF3B4, SFI1, SFPQ, SFT2D2, SFT2D3, SFXN1, SGK3, SGPL1, SGTA, SH2D3A, SH3BP1, SH3GL2, SH3GLB1, SH3GLB2, SHB, SHC1, SHD, SHOC2, SHROOM3, SIGMAR1, SIN3A, SKP1,
SLC1A5, SLC25A1, SLC25A11, SLC25A24, SLC25A3, SLC25A33, SLC25A5, SLC2A1, SLC2A14, SLC2A3, SLC30A9, SLC7A1, SMAD2, SMAD4, SMARCA2, SMARCA5, SMARCAD1, SMARCB1, SMARCC1, SMARCC2, SMARCD1, SMARCE1, SMC1A, SMC2, SMC3,
SMC4, SMCHD1, SMG1, SMN2, SNAP23, SNAP29, SNAPC4, SNAPIN, SND1, SNF8, SNPH, SNRNP200, SNRNP40, SNRNP70, SNRPA, SNRPA1, SNRPB2, SNRPD1, SNRPD3, SNRPE, SNTB2, SNUPN, SNW1, SNX1, SNX12,
SNX13, SNX14, SNX15, SNX17, SNX2, SNX27, SNX3, SNX4, SNX5, SNX6, SNX7, SNX8, SNX9, SPC25, SPECC1L, SPEN, SPTAN1, SPTBN1, SQOR, SQSTM1, SREK1, SRP14, SRP19, SRP54, SRP68,
SRP72, SRP9, SRPK1, SRRM1, SRRM2, SRSF1, SRSF11, SRSF2, SRSF3, SRSF4, SRSF5, SRSF6, SRSF7, SSRP1, SSUH2, ST13P4, STAB1, STAG1, STAG2, STAM, STAMBPL1, STARD10, STARD5, STARD7, STAT1,
STAT3, STAT5A, STAT5B, STAT6, STEAP3, STIP1, STK24, STK38, STK39, STOML2, STON2, STRN3, STX12, STX16, STX17, STX18, STX3, STX4, STX5, STX7, STXBP2, STXBP3, STXBP5, SUGT1, SUMO1,
SUPT16H, SUPV3L1, SWAP70, SYK, SYMPK, SYNCRIP, SYNE2, SYNGR2, SYNJ2BP, TAF12, TAF15, TAF5L, TAF9, TAGLN2, TALDO1, TANC2, TAOK1, TAOK3, TAP1, TAP2, TARDBP, TBC1D1, TBC1D10B, TBC1D15, TBC1D17,
TBC1D4, TBC1D9B, TBL1XR1, TCP1, TEC, TELO2, TFRC, TGFBRAP1, THAP1, THOC1, THOC2, THRAP3, TIAL1, TJP1, TJP2, TKFC, TLN1, TLN2, TM9SF1, TMED1, TMED10, TMEM109, TMEM33, TMOD2, TMOD3,
TMPO, TNFAIP2, TNFAIP8, TNK1, TNPO1, TOM1, TOMM34, TOMM70, TOX4, TP53BP2, TP53I3, TPD52, TPD52L2, TPM3, TPR, TPT1, TPX2, TRAP1, TRAPPC3, TRAPPC4, TRAPPC5, TRIM21, TRIM24, TRIM28, TRIP12,
TRIP13, TRMT1L, TRRAP, TRUB1, TSC1, TSG101, TSPAN8, TTC19, TTC39B, TTI1, TTK, TUBA1C, TUBA3E, TUBA4A, TUBB, TUBB1, TUBB3, TUBB4B, TUBG1, TUBGCP2, TUBGCP3, TUBGCP4, TUFM, TWF1, TXLNA,
TXLNG, U2AF1, U2AF2, U2SURP, UBA1, UBA5, UBA6, UBC, UBE2M, UBE2N, UBE2O, UBE2Q1, UBE2S, UBL4A, UBN1, UBQLN1, UBQLN2, UBXN1, UCHL3, UCHL5, UCK2, UHRF1, ULK3, UMPS, UNC45A,
UNC93B1, UPF1, UPF2, URGCP, USE1, USH1C, USO1, USP10, USP24, USP39, USP48, USP8, USP9X, VAC14, VAMP3, VAMP7, VAMP8, VAPA, VAPB, VASP, VAV2, VIM, VIPAS39, VPS11, VPS16,
VPS18, VPS25, VPS26A, VPS28, VPS29, VPS33A, VPS33B, VPS35, VPS36, VPS37B, VPS39, VPS45, VPS4A, VPS4B, VPS51, VPS52, VRK1, VSNL1, VTA1, VTI1A, WAPL, WARS1, WASF2, WASH2P, WASHC2A,
WASHC4, WASHC5, WASL, WDFY1, WDFY3, WDR11, WDR18, WDR33, WDR5, WIZ, WLS, WNK1, WRNIP1, XPNPEP1, XPO1, XPO4, XPO5, XPO6, XPO7, XPOT, XRCC6, XRN2, YBX3, YEATS4, YIF1A,
YKT6, YLPM1, YTHDC2, YWHAE, YY1, ZBTB7C, ZC3H15, ZC3HC1, ZFPL1, ZFYVE1, ZNF326, ZNF638, ZW10, ZWILCH, ZWINT
